Organism: Rattus norvegicus
Source: miEAA, GO Annotations indirect mature

microRNAs (6):
rno-miR-200a-3p rno-miR-34a-5p rno-miR-93-5p rno-miR-138-5p rno-miR-140-5p rno-miR-9a-5p

microRNA set: positive regulation of DNA repair (GO:0045739)
